# atopic dermatitis

Organism: Homo sapiens
Source: Rat Genome Database disease ontology annotations
Evidence codes: EXP inferred from experiment; HEP high-throughput expression pattern; IAGP association of genotype and phenotype; IDA direct assay; IEA electronic annotation; IEP expression pattern; ISO sequence orthology; ISS sequence or structural similarity

An allergic contact dermatitis that is a chronically relapsing inflammatory allergic response located in the skin that causes itching and flaking.

Genes annotated directly (120):
- SLC6A1 (solute carrier family 6 member 1): IAGP from ClinVar PMID:25363768
- CTLA4 (cytotoxic T-lymphocyte associated protein 4): IEP PMID:22357516 | susceptibility, IAGP PMID:16445777
- AICDA (activation induced cytidine deaminase): IAGP from ClinVar PMID:28492532
- CXCL10 (C-X-C motif chemokine ligand 10): EXP from CTD PMID:18249437
- MS4A2 (membrane spanning 4-domains A2): susceptibility, IAGP PMID:8817330
- SPINK5 (serine peptidase inhibitor Kazal type 5): IAGP from ClinVar PMID:11511292; IAGP PMID:11544479; IAGP PMID:12752122; 2 more
- AHR (aryl hydrocarbon receptor): EXP from CTD PMID:27869817
- IL6 (interleukin 6): EXP from CTD PMID:18249437
- CDSN (corneodesmosin): IEP PMID:21211653
- HAVCR1 (hepatitis A virus cellular receptor 1): IAGP PMID:16159638 | susceptibility, IAGP PMID:16940744
- PCDH1 (protocadherin 1): IAGP PMID:23988763
- IL4 (interleukin 4): EXP from CTD PMID:11886533; IAGP PMID:9643293; IEP PMID:8363440; 1 more
- IL32 (interleukin 32): IEP PMID:28301691
- FCGR2A (Fc gamma receptor IIa): ISO PMID:19414806 | severity, IEP PMID:7564170
- PDCD10 (programmed cell death 10): IAGP from ClinVar PMID:15543491
- CCL20 (C-C motif chemokine ligand 20): severity, IEP PMID:11133838 | treatment, ISO PMID:19162238
- IL31 (interleukin 31): EXP from CTD PMID:18249437
- MC1R (melanocortin 1 receptor): ISO PMID:19889022
- COL6A5 (collagen type VI alpha 5 chain): IAGP PMID:17850181
- CCL11 (C-C motif chemokine ligand 11): EXP from CTD PMID:18249437
- CCL27 (C-C motif chemokine ligand 27): IEP PMID:12642842
- IFNG (interferon gamma): EXP from CTD PMID:18249437; IEP PMID:22101570
- IL33 (interleukin 33): EXP from CTD PMID:18249437
- IL25 (interleukin 25): IEP PMID:23657503
- PPARA (peroxisome proliferator activated receptor alpha): EXP from CTD PMID:18249437; ISO PMID:21633371
- EMSY (EMSY transcriptional repressor, BRCA2 interacting): EXP from CTD PMID:23042114
- C3 (complement C3): IEP PMID:3923750
- VNN1 (vanin 1): EXP from CTD PMID:19322213
- POLE (DNA polymerase epsilon, catalytic subunit): IAGP from ClinVar PMID:25741868
- IL17F (interleukin 17F): severity, IEP PMID:26155368
- F2 (coagulation factor II, thrombin): IEP PMID:21488867
- TNFRSF13B (TNF receptor superfamily member 13B): IAGP from ClinVar PMID:16007086; IAGP from ClinVar PMID:25741868
- TSLP (thymic stromal lymphopoietin): EXP from CTD PMID:16880407; IDA PMID:24341479; IEP PMID:20624642; 1 more | treatment, ISO PMID:29310423
- ARMC9 (armadillo repeat containing 9): IAGP from ClinVar PMID:25741868
- TLR4 (toll like receptor 4): IAGP PMID:23821954; IEP PMID:19764566
- IL23A (interleukin 23 subunit alpha): EXP from CTD PMID:33274957
- NTRK1 (neurotrophic receptor tyrosine kinase 1): IEP PMID:18647313; ISO PMID:17223862
- CCL22 (C-C motif chemokine ligand 22): EXP from CTD PMID:18249437
- RNASE3 (ribonuclease A family member 3): severity, IEP PMID:8448682
- IL13 (interleukin 13): EXP from CTD PMID:18249437; IAGP PMID:10887320; IAGP PMID:21913997; 2 more | severity, IAGP PMID:23317483; ISO PMID:17313488 | treatment, ISO PMID:19006098
- NCF4 (neutrophil cytosolic factor 4): IAGP from ClinVar PMID:28492532
- PPIA (peptidylprolyl isomerase A): HEP PMID:32496587
- BDNF (brain derived neurotrophic factor): IEP PMID:17073871; IEP PMID:17845420 | susceptibility, IAGP PMID:19522715
- ZNF365 (zinc finger protein 365): EXP from CTD PMID:23042114
- CYP1A1 (cytochrome P450 family 1 subfamily A member 1): EXP from CTD PMID:27869817
- GSTM1 (glutathione S-transferase mu 1): IAGP PMID:20674822 | susceptibility, IAGP PMID:21176116
- FLG (filaggrin): EXP from CTD PMID:19349982 | onset, IAGP PMID:21219289 | severity, IAGP PMID:38564302 | susceptibility, IAGP PMID:18073125; IAGP PMID:19538357; IAGP PMID:24521637
- CDK13 (cyclin dependent kinase 13): IAGP from ClinVar PMID:25741868
- TGFB1 (transforming growth factor beta 1): IAGP PMID:11496247; IEA from GAD PMID:15118671
- SLC11A1 (solute carrier family 11 member 1): EXP from CTD PMID:16597321
- STAT6 (signal transducer and activator of transcription 6): EXP from CTD PMID:15306842
- TNFAIP6 (TNF alpha induced protein 6): IEP PMID:16650051
- CARD11 (caspase recruitment domain family member 11): EXP from CTD PMID:23042114; IAGP from ClinVar PMID:28492532
- MMP9 (matrix metallopeptidase 9): treatment, ISO PMID:27776525
- CCDC39 (coiled-coil domain 39 molecular ruler complex subunit): IAGP from ClinVar PMID:21131972
- HNMT (histamine N-methyltransferase): IAGP PMID:19025430
- TLR8 (toll like receptor 8): sexual dimorphism, IAGP PMID:18682521
- TLR2 (toll like receptor 2): IDA PMID:17531301 | severity, IAGP PMID:19627277; IAGP PMID:22032785
- PLCB1 (phospholipase C beta 1): IAGP from ClinVar PMID:25741868
- IL21R (interleukin 21 receptor): IEP PMID:19075398; ISO PMID:19075398
- CMA1 (chymase 1): IAGP PMID:16134991
- VDR (vitamin D receptor): severity, IAGP PMID:23034014
- CCL17 (C-C motif chemokine ligand 17): EXP from CTD PMID:18249437
- OSMR (oncostatin M receptor): IAGP from ClinVar PMID:25741868
- CX3CL1 (C-X3-C motif chemokine ligand 1): IEP PMID:15131578
- SELE (selectin E): EXP from CTD PMID:12410700
- NGF (nerve growth factor): IEP PMID:17073871
- IL10 (interleukin 10): EXP from CTD PMID:18249437 | treatment, ISO PMID:23843958
- PMM2 (phosphomannomutase 2): IAGP from ClinVar PMID:25741868
- CCR2 (C-C motif chemokine receptor 2): IEP PMID:15370700
- RELB (RELB proto-oncogene, NF-kB subunit): ISO PMID:10940923; ISS from MouseDO
- MBL2 (mannose binding lectin 2): susceptibility, IAGP PMID:20642202
- IL5 (interleukin 5): EXP from CTD PMID:11886533; IEP PMID:22299064
- GLB1 (galactosidase beta 1): EXP from CTD PMID:23042114
- ARTN (artemin): EXP from CTD PMID:27869817
- IL1B (interleukin 1 beta): EXP from CTD PMID:18249437
- IL17A (interleukin 17A): ISO PMID:22848348 | severity, IEP PMID:18432274 | treatment, ISO PMID:24337738
- NLRC4 (NLR family CARD domain containing 4): IAGP from ClinVar PMID:28492532
- PHF11 (PHD finger protein 11): IAGP PMID:15674390
- CX3CR1 (C-X3-C motif chemokine receptor 1): IEP PMID:15131578; ISO PMID:24821910
- CCDC80 (coiled-coil domain containing 80): EXP from CTD PMID:23042114
- CCL24 (C-C motif chemokine ligand 24): EXP from CTD PMID:18249437
- CCL5 (C-C motif chemokine ligand 5): EXP from CTD PMID:18249437
- IFNL3 (interferon lambda 3): EXP from CTD PMID:22295096
- NAA15 (N-alpha-acetyltransferase 15, NatA auxiliary subunit): IAGP from ClinVar PMID:25741868
- MAPK8 (mitogen-activated protein kinase 8): EXP from CTD PMID:24046278
- NOD1 (nucleotide binding oligomerization domain containing 1): susceptibility, IAGP PMID:15990792
- TLR7 (toll like receptor 7): sexual dimorphism, IAGP PMID:18682521
- OVOL1 (ovo like transcriptional repressor 1): EXP from CTD PMID:23042114
- IL18 (interleukin 18): ISO PMID:11490156; ISS from MouseDO | severity, IAGP PMID:17517100; IAGP PMID:22840759; IEP PMID:15317323
- IL2 (interleukin 2): IDA PMID:1673687; IDA PMID:7547077; IEP PMID:16672002; 1 more | susceptibility, IAGP PMID:16333313
- GABBR1 (gamma-aminobutyric acid type B receptor subunit 1): IAGP from ClinVar PMID:25741868
- CCL26 (C-C motif chemokine ligand 26): IEP PMID:14616792
- DOCK8 (dedicator of cytokinesis 8): IAGP PMID:22476911; IAGP from ClinVar PMID:25741868
- IL13RA1 (interleukin 13 receptor subunit alpha 1): IEP PMID:14527737
- CYP4F22 (cytochrome P450 family 4 subfamily F member 22): IAGP from ClinVar PMID:25741868
- CLDN23 (claudin 23): IEP PMID:21163515
- CLDN1 (claudin 1): IAGP PMID:21163515; IEP PMID:21163515
- NAT2 (N-acetyltransferase 2): susceptibility, IAGP PMID:16224574
- IL13RA2 (interleukin 13 receptor subunit alpha 2): IEP PMID:21462799; ISO PMID:20971924
- CXCR3 (C-X-C motif chemokine receptor 3): EXP from CTD PMID:18249437
- DNAH11 (dynein axonemal heavy chain 11): IAGP from ClinVar PMID:28492532
- SHOC2 (SHOC2 leucine rich repeat scaffold protein): IAGP PMID:20882035
- FAS (Fas cell surface death receptor): IAGP from ClinVar PMID:25741868
- CCR5 (C-C motif chemokine receptor 5): EXP from CTD PMID:18249437; IEP PMID:16449815
- GSTP1 (glutathione S-transferase pi 1): IAGP PMID:20674822 | susceptibility, IAGP PMID:19842992
- IL4R (interleukin 4 receptor): susceptibility, IAGP PMID:9392697
- TIMD4 (T cell immunoglobulin and mucin domain containing 4): susceptibility, IAGP PMID:16940744
- PSTPIP1 (proline-serine-threonine phosphatase interacting protein 1): IAGP from ClinVar PMID:25741868; IAGP from ClinVar PMID:28492532
- SELP (selectin P): IAGP PMID:12929084
- APOE (apolipoprotein E): IAGP from ClinVar PMID:25741868; IDA PMID:19116453
- CD40 (CD40 molecule): IEP PMID:18693155
- ACTL9 (actin like 9): EXP from CTD PMID:23042114
- ATP1A2 (ATPase Na+/K+ transporting subunit alpha 2): IAGP from ClinVar PMID:25741868
- S100A8 (S100 calcium binding protein A8): EXP from CTD PMID:18336422
- CCR3 (C-C motif chemokine receptor 3): EXP from CTD PMID:18249437; IEP PMID:16449815
- GSTT1 (glutathione S-transferase theta 1): IAGP PMID:19842992
- VNN2 (vanin 2): EXP from CTD PMID:19322213
- NGFR (nerve growth factor receptor): IEP PMID:16586073
- TNF (tumor necrosis factor): susceptibility, IAGP PMID:22533231

Genes annotated directly: IAGP from ClinVar (9):
SETX, LRBA, KCNJ11, CUL4B, TRIO, CIC, EP300, CACNA1D, HYDIN

Genes annotated directly: ISS from MouseDO (10):
- ADAM17 (ADAM metallopeptidase domain 17)
- CASP8 (caspase 8)
- CTSE (cathepsin E)
- NFKBIA (NFKB inhibitor alpha)
- NFKBIZ (NFKB inhibitor zeta)
- SHARPIN (SHANK associated RH domain interactor)
- TMEM79 (transmembrane protein 79)
- TRAF3IP2 (TRAF3 interacting protein 2)
- TRPV3 (transient receptor potential cation channel subfamily V member 3)
- WASL (WASP like actin nucleation promoting factor)

Shown not to apply (7):
- BDNF : no association, IAGP PMID:19038326
- FLG : no association, IAGP PMID:34407261
- IL18 : no association, IAGP PMID:22840759
- NAT2 : no association, IAGP PMID:14528063
- NPSR1 (neuropeptide S receptor 1): no association, IAGP PMID:15990798
- SPINK5 : no association, IAGP PMID:14551605; IAGP PMID:21585560
- VDR : no association, IAGP PMID:23034014

Identifier: DOID:3310
Synonyms: allergic dermatitis; ATOD; atopic dermatitides; atopic eczema; atopic neurodermatitides; atopic neurodermatitis
Parent terms: is a allergic contact dermatitis; is a Immediate Hypersensitivity; is a Genetic Skin Diseases
Child terms with annotated genes: atopic dermatitis 2 (1)
